Compound: GNF-PF-3201
Species: Homo sapiens
Database: DGIdb

Targets (7):
- ALDH1A1 (aldehyde dehydrogenase 1 family member A1): DTC
- EHMT2 (euchromatic histone lysine methyltransferase 2): DTC
- GLP1R (glucagon like peptide 1 receptor): DTC
- IDH1 (isocitrate dehydrogenase (NADP(+)) 1): DTC
- MAPK1 (mitogen-activated protein kinase 1): DTC
- NFE2L2 (NFE2 like bZIP transcription factor 2): DTC
- SMAD3 (SMAD family member 3): DTC
